Organism: Mus musculus
Source: miEAA, GO Annotations indirect mature

microRNAs (83):
mmu-miR-3110-3p mmu-miR-876-5p mmu-miR-152-3p mmu-miR-126a-5p mmu-miR-340-5p mmu-miR-297b-5p mmu-miR-149-5p mmu-miR-1903 mmu-miR-7b-5p mmu-miR-717 mmu-miR-145a-5p mmu-miR-741-3p mmu-miR-3079-5p mmu-miR-466i-5p mmu-miR-3097-3p mmu-miR-532-5p mmu-miR-1933-3p mmu-miR-466p-5p mmu-miR-9-5p mmu-miR-706 mmu-miR-297c-5p mmu-miR-466l-5p mmu-miR-380-3p mmu-miR-425-5p mmu-miR-3473c
mmu-miR-24-3p mmu-miR-7a-5p mmu-miR-466k mmu-miR-181a-5p mmu-miR-467f mmu-miR-495-3p mmu-miR-297a-5p mmu-miR-3082-5p mmu-miR-298-5p mmu-miR-26a-5p mmu-miR-669c-3p mmu-miR-1955-3p mmu-miR-1199-5p mmu-miR-693-5p mmu-miR-450b-3p mmu-miR-466e-5p mmu-miR-17-5p mmu-miR-326-3p mmu-miR-1198-5p mmu-miR-466a-5p mmu-miR-148a-3p mmu-miR-30e-5p mmu-miR-34b-5p mmu-miR-669b-5p mmu-miR-466q
mmu-miR-134-5p mmu-miR-10b-5p mmu-miR-324-3p mmu-miR-511-5p mmu-miR-466f-3p mmu-miR-1187 mmu-miR-434-3p mmu-miR-362-5p mmu-miR-546 mmu-miR-194-5p mmu-miR-207 mmu-miR-1192 mmu-miR-453 mmu-miR-1896 mmu-miR-466d-5p mmu-miR-3066-5p mmu-miR-466i-3p mmu-miR-758-3p mmu-miR-5101 mmu-miR-5113 mmu-miR-1960 mmu-miR-339-5p mmu-miR-511-3p mmu-miR-709 mmu-miR-148b-3p
mmu-miR-292a-5p mmu-miR-362-3p mmu-miR-329-3p mmu-miR-290a-5p mmu-miR-15a-5p mmu-miR-3100-5p mmu-miR-330-5p mmu-miR-10a-5p

microRNA set: vesicle docking involved in exocytosis (GO:0006904)
